Gene class: Elevated expression in Ovary Serous Cystadenocarcinoma (TCGA) (cancer)
Species: Homo sapiens
Database: Human Protein Atlas

Genes (211):
- AC132217.2: (group enriched, 7.2 pTPM)
- ADGRG2: (cancer enhanced, 14.8 pTPM)
- ADRA2C: (cancer enhanced, 30.8 pTPM)
- AKAP19: (cancer enhanced, 35.5 pTPM)
- ALG1L2: (cancer enhanced, 1.1 pTPM)
- ALK: (group enriched, 1.2 pTPM)
- AMY1A: (group enriched, 21.3 pTPM)
- AMY1B: (cancer enriched, 43.8 pTPM)
- AMY1C: (cancer enhanced, 31.9 pTPM)
- ASTL: (cancer enhanced, 1.2 pTPM)
- ATP6V1B1: (group enriched, 171.0 pTPM)
- B3GALT4: (group enriched, 5.8 pTPM)
- BCAM (basal cell adhesion molecule (Lutheran blood group)): (cancer enhanced, 1417.5 pTPM)
- BPIFB3: (cancer enhanced, 1.5 pTPM)
- C1QTNF4: (group enriched, 2.1 pTPM)
- C20orf204: (cancer enriched, 32.9 pTPM)
- CACNA1A: (cancer enhanced, 6.5 pTPM)
- CALHM3: (group enriched, 1.7 pTPM)
- CCDC194: (cancer enriched, 1.7 pTPM)
- CCNA1: (cancer enhanced, 32.4 pTPM)
- CDH18: (cancer enhanced, 1.4 pTPM)
- CDH6: (group enriched, 33.8 pTPM)
- CDKN2A: (cancer enhanced, 419.0 pTPM)
- CFAP107: (group enriched, 2.4 pTPM)
- CGB2: (cancer enhanced, 1.7 pTPM)
- CHD9NB: (cancer enhanced, 27.8 pTPM)
- CHODL: (cancer enhanced, 11.5 pTPM)
- CIMIP2B: (cancer enhanced, 3.1 pTPM)
- CLDN16: (group enriched, 68.9 pTPM)
- CLDN22: (cancer enhanced, 3.7 pTPM)
- CLDN3: (cancer enhanced, 710.4 pTPM)
- CLDN6: (group enriched, 143.3 pTPM)
- CLDN9: (cancer enhanced, 18.0 pTPM)
- CLIC5: (cancer enhanced, 26.8 pTPM)
- CNTFR: (group enriched, 11.3 pTPM)
- COL26A1: (group enriched, 8.5 pTPM)
- COX8C: (group enriched, 3.6 pTPM)
- CRABP1: (cancer enhanced, 272.7 pTPM)
- CRB2: (group enriched, 7.8 pTPM)
- CRYGB: (group enriched, 1.3 pTPM)
- CRYGC: (cancer enhanced, 1.0 pTPM)
- CT45A1: (cancer enhanced, 11.2 pTPM)
- CT45A3: (cancer enhanced, 8.5 pTPM)
- CT45A7: (cancer enhanced, 1.1 pTPM)
- CT45A9: (cancer enhanced, 2.2 pTPM)
- CTCFL: (cancer enhanced, 14.8 pTPM)
- CTXN1: (cancer enhanced, 195.8 pTPM)
- DAPL1: (group enriched, 246.5 pTPM)
- DEFB126: (cancer enhanced, 2.3 pTPM)
- DNAJB13: (cancer enhanced, 21.4 pTPM)
- DOC2B: (cancer enhanced, 6.9 pTPM)
- DOK5: (cancer enhanced, 44.2 pTPM)
- DOK7: (cancer enhanced, 23.1 pTPM)
- DPEP3 (dipeptidase 3): (group enriched, 25.5 pTPM)
- DRD4: (cancer enhanced, 1.2 pTPM)
- EMX2 (empty spiracles homeobox 2): (group enriched, 81.2 pTPM)
- ENSG00000257411: (group enriched, 12.9 pTPM)
- ENSG00000268643: (cancer enhanced, 6.5 pTPM)
- ENSG00000273088: (cancer enhanced, 1.7 pTPM)
- ENSG00000285130: (cancer enhanced, 1.1 pTPM)
- ENSG00000285283: (group enriched, 6.5 pTPM)
- ENSG00000288681: (group enriched, 136.5 pTPM)
- EPYC (epiphycan): (cancer enhanced, 13.8 pTPM)
- ERAS: (group enriched, 2.4 pTPM)
- FAM171A2: (cancer enhanced, 21.6 pTPM)
- FAM181A: (group enriched, 5.1 pTPM)
- FEZF2: (group enriched, 9.2 pTPM)
- FGF17: (group enriched, 8.6 pTPM)
- FGF18: (group enriched, 27.3 pTPM)
- FGF23: (group enriched, 20.5 pTPM)
- FOLR1: (cancer enhanced, 633.3 pTPM)
- FXYD7 (FXYD domain containing ion transport regulator 7): (group enriched, 15.4 pTPM)
- GAGE12B: (group enriched, 14.2 pTPM)
- GAGE12G: (cancer enhanced, 8.7 pTPM)
- GAL3ST2: (group enriched, 6.7 pTPM)
- GAL3ST3: (group enriched, 8.5 pTPM)
- GAS1: (cancer enhanced, 37.9 pTPM)
- GMNC: (cancer enriched, 5.6 pTPM)
- GPR12: (group enriched, 1.6 pTPM)
- GRIK5: (group enriched, 11.9 pTPM)
- GRIN2A: (cancer enhanced, 2.1 pTPM)
- H2AB1: (cancer enhanced, 1.2 pTPM)
- H4C3: (cancer enhanced, 24.4 pTPM)
- H4C6: (cancer enhanced, 1.7 pTPM)
- HGH1: (cancer enhanced, 18.1 pTPM)
- HOXC5: (cancer enhanced, 5.2 pTPM)
- HOXD1: (cancer enhanced, 20.7 pTPM)
- HOXD3: (cancer enhanced, 17.6 pTPM)
- HOXD4: (cancer enhanced, 24.6 pTPM)
- HTR3A: (cancer enhanced, 25.6 pTPM)
- IGF2: (cancer enhanced, 1031.2 pTPM)
- IGKV1D-33: (cancer enhanced, 10.3 pTPM)
- IGLV3-22: (cancer enhanced, 3.8 pTPM)
- IL4I1: (cancer enhanced, 66.9 pTPM)
- IMPG2: (cancer enriched, 3.6 pTPM)
- IQSEC3 (IQ motif and Sec7 domain ArfGEF 3): (cancer enhanced, 5.1 pTPM)
- JPH3: (cancer enhanced, 5.3 pTPM)
- KCNK15: (cancer enriched, 64.8 pTPM)
- KCNT1: (cancer enhanced, 1.9 pTPM)
- KCTD2: (group enriched, 7.0 pTPM)
- KIF1A: (cancer enhanced, 23.9 pTPM)
- KLHL14: (group enriched, 27.0 pTPM)
- KLK5: (group enriched, 177.7 pTPM)
- KLK6: (cancer enhanced, 243.2 pTPM)
- KLK7: (cancer enhanced, 241.8 pTPM)
- KLK8: (group enriched, 184.9 pTPM)
- LCN1: (cancer enhanced, 3.9 pTPM)
- LEMD1: (cancer enhanced, 32.2 pTPM)
- LGR5: (group enriched, 14.4 pTPM)
- LGR6: (cancer enhanced, 27.1 pTPM)
- LIMS3: (cancer enhanced, 5.2 pTPM)
- LIX1: (cancer enhanced, 12.7 pTPM)
- LKAAEAR1: (cancer enhanced, 2.2 pTPM)
- LOC128071547: (cancer enhanced, 10.9 pTPM)
- LPAR3: (cancer enhanced, 30.5 pTPM)
- LRRC3B: (cancer enhanced, 2.8 pTPM)
- LRRN2 (leucine rich repeat neuronal 2): (group enriched, 40.3 pTPM)
- LRRTM1: (group enriched, 49.4 pTPM)
- LYG2: (cancer enhanced, 2.1 pTPM)
- LYPD1: (cancer enhanced, 134.5 pTPM)
- LYPD2: (cancer enhanced, 76.7 pTPM)
- LYPD6B: (cancer enhanced, 65.2 pTPM)
- MAMSTR: (cancer enhanced, 13.9 pTPM)
- MAPK15: (cancer enhanced, 20.0 pTPM)
- MEIS1: (cancer enhanced, 64.6 pTPM)
- MEOX1 (mesenchyme homeobox 1): (cancer enhanced, 11.1 pTPM)
- MMP23B: (cancer enhanced, 12.4 pTPM)
- MSLN: (cancer enhanced, 670.7 pTPM)
- MSLNL: (cancer enhanced, 2.4 pTPM)
- MUC16: (group enriched, 98.0 pTPM)
- MYOD1: (cancer enhanced, 1.0 pTPM)
- NPAS3: (cancer enhanced, 8.4 pTPM)
- NPR1: (group enriched, 55.1 pTPM)
- NPW: (cancer enhanced, 41.0 pTPM)
- NR5A1 (nuclear receptor subfamily 5 group A member 1): (cancer enhanced, 4.1 pTPM)
- NTF3: (cancer enhanced, 6.7 pTPM)
- NXNL2: (cancer enhanced, 7.6 pTPM)
- OBP2A: (cancer enriched, 44.7 pTPM)
- OLFM3: (cancer enhanced, 1.3 pTPM)
- OR1N1: (cancer enriched, 1.8 pTPM)
- OVGP1: (group enriched, 40.4 pTPM)
- OXTR: (cancer enhanced, 9.7 pTPM)
- PCDH19: (cancer enhanced, 5.4 pTPM)
- PDCL2: (cancer enhanced, 2.5 pTPM)
- PDYN: (group enriched, 2.7 pTPM)
- PHOX2A: (cancer enriched, 13.6 pTPM)
- PKHD1L1: (group enriched, 4.7 pTPM)
- PNOC: (group enriched, 92.4 pTPM)
- PRIMA1: (cancer enhanced, 7.9 pTPM)
- PROK2: (cancer enhanced, 3.2 pTPM)
- PRSS21: (cancer enhanced, 22.2 pTPM)
- PRSS33: (cancer enhanced, 14.3 pTPM)
- PRSS50: (cancer enhanced, 10.1 pTPM)
- PTGER1: (cancer enhanced, 5.8 pTPM)
- PTGS1: (cancer enhanced, 85.9 pTPM)
- PTH2R: (cancer enhanced, 7.8 pTPM)
- PYY: (cancer enhanced, 28.3 pTPM)
- RBM38: (cancer enhanced, 167.2 pTPM)
- REC8: (cancer enhanced, 30.0 pTPM)
- RIMS4: (cancer enhanced, 12.5 pTPM)
- RNF212: (cancer enhanced, 10.5 pTPM)
- RSPO1: (cancer enriched, 17.0 pTPM)
- SCGB1C1: (cancer enhanced, 1.5 pTPM)
- SCGB1C2: (cancer enriched, 1.4 pTPM)
- SCGB1D1: (group enriched, 25.5 pTPM)
- SCGB2A1: (group enriched, 328.1 pTPM)
- SCX: (group enriched, 44.5 pTPM)
- SERTM1: (cancer enhanced, 4.9 pTPM)
- SHANK1: (cancer enhanced, 3.4 pTPM)
- SIAH3: (cancer enhanced, 1.0 pTPM)
- SIX3: (cancer enhanced, 4.5 pTPM)
- SMURF1: (group enriched, 4.6 pTPM)
- SNCG: (group enriched, 181.8 pTPM)
- SNX32: (group enriched, 1.5 pTPM)
- SOX17: (cancer enhanced, 125.8 pTPM)
- SP8 (Sp8 transcription factor): (cancer enhanced, 8.3 pTPM)
- SPAG11B (sperm associated antigen 11B): (group enriched, 1.9 pTPM)
- SPON1 (spondin 1): (cancer enhanced, 269.0 pTPM)
- SSX4: (cancer enhanced, 5.2 pTPM)
- SSX4B: (cancer enhanced, 1.2 pTPM)
- ST6GALNAC5: (cancer enhanced, 4.2 pTPM)
- STUM: (cancer enhanced, 13.0 pTPM)
- SUSD3: (group enriched, 55.5 pTPM)
- THSD4: (cancer enhanced, 64.6 pTPM)
- TMEFF1: (group enriched, 4.6 pTPM)
- TMEM132C: (group enriched, 6.1 pTPM)
- TMEM221: (cancer enhanced, 6.5 pTPM)
- TMEM238 (transmembrane protein 238): (group enriched, 107.0 pTPM)
- TMEM278: (cancer enhanced, 4.7 pTPM)
- TMPRSS3: (cancer enhanced, 47.0 pTPM)
- TNF: (cancer enriched, 2.1 pTPM)
- TP53TG3D: (cancer enhanced, 1.0 pTPM)
- TPBGL: (cancer enhanced, 6.1 pTPM)
- TRDJ4: (cancer enriched, 7.6 pTPM)
- TUNAR: (group enriched, 2.2 pTPM)
- UNC5A: (cancer enhanced, 11.2 pTPM)
- UPK3B: (group enriched, 53.6 pTPM)
- VTCN1: (group enriched, 78.0 pTPM)
- WDR38: (group enriched, 5.3 pTPM)
- WFDC2: (cancer enhanced, 4331.7 pTPM)
- WNT10A: (cancer enhanced, 41.2 pTPM)
- WNT6: (group enriched, 12.2 pTPM)
- WNT7A (Wnt family member 7A): (cancer enhanced, 17.4 pTPM)
- WT1: (cancer enriched, 98.2 pTPM)
- ZBTB12: (group enriched, 3.9 pTPM)
- ZFHX3: (cancer enhanced, 32.1 pTPM)
- ZFP92: (cancer enhanced, 4.2 pTPM)
- ZIC4: (cancer enhanced, 2.5 pTPM)
- ZNF354B: (cancer enhanced, 84.8 pTPM)
- ZNF503 (zinc finger protein 503): (cancer enhanced, 90.2 pTPM)
- ZNF705A: (group enriched, 1.4 pTPM)
